# vacuolar protein processing

Organism: Homo sapiens
Source: Gene Ontology annotations
Aspect: biological process
Evidence codes: IBA biological aspect of ancestor

Protein processing that takes place in the vacuole. Most protein processing in the vacuole represents proteolytic cleavage of precursors to form active enzymes.

Genes annotated directly (1):
- LGMN (legumain): involved in, IBA

Identifier: GO:0006624
Parent terms: is a protein processing
